Organism: Dictyostelium discoideum
Source: Gene Ontology annotations
Aspect: biological process
Evidence codes: IBA biological aspect of ancestor; IEA electronic annotation; ISS sequence or structural similarity

Genes annotated directly (2):
- DDB_G0268652 (3',5'-bisphosphate nucleotidase): involved in, IBA
- DDB_G0291029 (adenylylsulfate kinase): acts upstream of or within, ISS | involved in, IEA

GO term: sulfate assimilation
The pathways by which inorganic sulfate is processed and incorporated into sulfated compounds.
Identifier: GO:0000103
Synonyms: sulphate assimilation
Parent terms: is a sulfur compound metabolic process
